# SAM domain binding

Organism: Rattus norvegicus
Source: Gene Ontology annotations
Aspect: molecular function
Evidence codes: ISO sequence orthology

Binding to a SAM (Sterile Alpha Motif) domain, which is a 70-amino acid protein sequence that participates in protein-protein, protein-lipid, and protein-RNA interactions and is conserved from lower to higher eukaryotes.

Genes annotated directly (3):
- Samd11 (sterile alpha motif domain containing 11): enables, ISO
- Dgkh (diacylglycerol kinase, eta): enables, ISO
- L3mbtl1 (L3MBTL histone methyl-lysine binding protein 1): enables, ISO

Identifier: GO:0032093
Synonyms: Sterile Alpha Motif domain binding
Parent terms: is a protein domain specific binding
